[acyl-carrier-protein] S-malonyltransferase activity
Canis lupus familiaris, Gene Ontology annotations

Catalysis of the reaction: malonyl-CoA + [acyl-carrier protein] = CoA + malonyl-[acyl-carrier protein].

Identifier: GO:0004314
Synonyms: [acyl-carrier protein] S-malonyltransferase activity; ACP S-malonyltransferase activity
Parent terms: is a S-malonyltransferase activity
Aspect: molecular function
Evidence codes: IBA biological aspect of ancestor; IEA electronic annotation

Genes annotated directly (2):
- FASN (fatty acid synthase): enables, IEA
- MCAT (malonyl-CoA-acyl carrier protein transacylase): enables, IEA; IBA
